Organism: Homo sapiens
Source: Enrichr library GO Biological Process 2026
Set type: genes annotated to a Gene Ontology biological process
Resource: http://www.geneontology.org/

Genes (27):
- GSPT1 (G1 to S phase transition 1)
- CAMKMT (calmodulin-lysine N-methyltransferase)
- METTL21A (methyltransferase 21A, HSPA lysine)
- METTL14 (methyltransferase 14, N6-adenosine-methyltransferase non-catalytic subunit)
- SNRPB (small nuclear ribonucleoprotein polypeptides B and B1)
- METTL3 (methyltransferase 3, N6-adenosine-methyltransferase complex catalytic subunit)
- SLC25A26 (solute carrier family 25 member 26)
- HENMT1 (HEN methyltransferase 1)
- PRDM12 (PR/SET domain 12)
- RBM15 (RNA binding motif protein 15)
- SNRPD3 (small nuclear ribonucleoprotein D3 polypeptide)
- FTSJ3 (FtsJ RNA 2'-O-methyltransferase 3)
- EEF1AKMT2 (EEF1A lysine methyltransferase 2)
- THUMPD2 (THUMP domain 2 tRNA and snRNA guanosine methyltransferase)
- TRMT112 (tRNA methyltransferase activator subunit 11-2)
- TRMT11 (tRNA methyltransferase 11)
- MEPCE (methylphosphate capping enzyme)
- BCDIN3D (BCDIN3 domain containing RNA methyltransferase)
- EEF2KMT (eukaryotic elongation factor 2 lysine methyltransferase)
- EEF1AKMT1 (EEF1A lysine methyltransferase 1)
- ETF1 (eukaryotic translation termination factor 1)
- LCMT1 (leucine carboxyl methyltransferase 1)
- PRMT3 (protein arginine methyltransferase 3)
- ETFBKMT (electron transfer flavoprotein subunit beta lysine methyltransferase)
- RBM15B (RNA binding motif protein 15B)
- VCPKMT (valosin containing protein lysine methyltransferase)
- METTL22 (methyltransferase 22, Kin17 lysine)

Set: Macromolecule Methylation (GO:0043414)
